Pseudogemmobacter blasticus: curated Gene Ontology annotations
Source: UniProt-GOA
Evidence codes: IDA direct assay

periplasmic space (cellular component, GO:0042597)
- P86319 (Cytochrome c2): located in, IDA PMID:20697695
